dITP catabolic process
Homo sapiens, Gene Ontology annotations

The chemical reactions and pathways resulting in the breakdown of dITP, a deoxyinosine phosphate compound having a triphosphate group at the 5'-position.

Identifier: GO:0035863
Synonyms: 2'-Deoxyinosine 5'-triphosphate catabolic process; 2'-Deoxyinosine-5'-triphosphate catabolic process; deoxyinosine 5'-triphosphate catabolic process; deoxyinosine triphosphate (2'-deoxyinosine 5'-triphosphate) catabolic process; dITP breakdown; dITP catabolism
Parent terms: is a purine deoxyribonucleotide catabolic process; is a deoxyribonucleoside triphosphate catabolic process; is a purine deoxyribonucleoside triphosphate catabolic process
Aspect: biological process
Evidence codes: ISS sequence or structural similarity

Genes annotated directly (1):
- NUDT16 (nudix hydrolase 16): involved in, ISS
